spinal cord neural rod
Danio rerio, FishEnrichr library Phenotype GeneRIF Predicted zscore

Set type: genes predicted for the term from their co-expression with genes already linked to it

Genes (69):
adcyap1b, apc, appa, appb, arnt2, asic4a, atp6v1aa, bhlhe22, cacna1aa, cacna1ab, cacng2a, ccdc136b, cdk5r1b, chd5, chn1, clstn1, cntn1b, cplx2a, diras1a, dmxl2, dpysl2b, dpysl3, ebf3a, en2a, eno2,
fez1, foxo3b, gabrb2a, gap43, glra1, gsk3ba, islr2, kidins220b, kif1b, ldb2a, lurap1, mab21l1, map1b, mbpa, ncam1a, ndrg4, neurod1, nr2f1a, nr2f2, nsfa, ntrk3a, nxph1, olfm1a, otpb, pou3f2b,
rac3b, robo2, scn8aa, shox, slc17a7a, slc1a2b, slc4a4a, slc6a5, snap25a, sox4a, sptan1, synj1, tcf7l2, tshz1, vamp2, vat1, zbtb4, zic1, zic2a
